GO term: branching involved in blood vessel morphogenesis
Species: Gallus gallus
Database: Gene Ontology annotations
Description: The process of coordinated growth and sprouting of blood vessels giving rise to the organized vascular system.
Identifier: GO:0001569
Parent terms: is a branching morphogenesis of an epithelial tube; part of angiogenesis
Aspect: biological process
Evidence codes: IEA electronic annotation; ISA sequence alignment; TAS traceable author statement

Genes annotated directly (2):
- ATVR1 (serine/threonine-protein kinase receptor): involved in, ISA PMID:10885742
- ETS2 (ETS proto-oncogene 2, transcription factor): involved in, TAS PMID:20299672

Genes annotated directly: involved in, IEA (5):
COL4A1, DLL4, GDF2, SEMA3E, SFRP2
